# Leukocyte, Pancreas, Pancreatic Cancer

Organism: Homo sapiens
Source: CellMarker 2.0
Tissue: Pancreas
Condition: Pancreatic Cancer

Marker genes (3):
- CD4 (CD4 molecule): experiment (PMID 30658994)
- CD163 (CD163 molecule): experiment (PMID 30658994)
- PTPRC (protein tyrosine phosphatase receptor type C): experiment (PMID 30658994)

Cell Ontology: CL:0000738
Papers: Experimental microdissection enables functional harmonisation of pancreatic cancer subtypes. Gut 2019 (PMID 30658994)
